MYOG
Homo sapiens, Harmonizome dataset JASPAR Predicted Human Transcription Factor Targets 2025

myogenin (myogenic factor 4). Myogenin is a muscle-specific transcription factor that can induce myogenesis in a variety of cell types in tissue culture. It is a member of a large family of proteins related by sequence homology, the helix-loop-helix (HLH) proteins. It is essential for the development of functional skeletal muscle. [provided by RefSeq, Jul 2008] (NCBI Entrez Gene Database, 4656)

Link: https://ncbi.nlm.nih.gov/gene/4656
Set type: transcription factor
Association: target gene-transcription factor associations predicted using known transcription factor binding site motifs
Measurement: association by computational motif search

Genes (2500):
CSF2RA, KRTAP5-7, KRTAP4-3, KRTAP4-6, KRTAP4-12, KRTAP4-11, KRTAP5-2, KRTAP4-5, KCNN3, ATXN2, KRTAP4-8, KRTAP4-4, DNM1, DACH1, NAP1L3, PAH, PHLDA1, KRTAP4-1, KRTAP16-1, IER5L, NRG2, H3C7, CCDC166, KRTAP1-5, TENM2,
POLGARF, TMEM229A, STC1, ORC4, FBXO11, FAM133A, LINC02893, QTGAL, KRTAP5-4, KRTAP5-1, HOXA13, GLS2, CCDC85C, SLC39A13-AS1, FAM174C, LRP8, KRTAP4-2, LRRC47, KRTAP1-3, MCFD2, SCYGR3, LRRC26, KRTAP5-11, TTC13, ARV1,
RIMBP3C, RIMBP3, F8A3, H3C13, PPP3CA, IRS1, KRTAP1-1, P2RY8, THSD7A, UBL4A, H4C15, STK39, POLR1D, CAPN6, ST8SIA6, GHDC, PLCXD1, LONP1, NCOA3, SHOX, ZNF835, VDR, CABP4, TACR1, ARL4C,
FREM3, CD248, VTCN1, SCYGR6, LRP11, SCYGR1, EFNA3, ZNF860, MYEF2, TMEFF2, CDKL5, KCTD8, NOTCH4, SLIT3, NPIPA2, MUC6, SLC9A7, DNER, EPS8L2, GRK1, CNKSR3, ZP4, ASMTL, ALK, GALP,
USP48, CH25H, H2AC11, KIAA2013, PXDNL, LHFPL3, DNAJC1, SLC16A2, MSANTD1, PCNX4, RNF228, EIF4A3, ABCB10, RNF166, RPS6KA3, BACH2, LHCGR, DUT-AS1, MOCOS, RNF224, PIP4P2, EDEM2, ZNF367, ERG28, SRPX,
CDH2, DLX2, FAM171A1, ALPP, SLC12A1, HTR7, IRF2BP2, NRG3, LINGO4, IGFBPL1, SPAG8, UBE2M, BUB1B-PAK6, TAF11L7, SFTPB, TEX38, FZD4, GPR135, LGI2, RERE, MED14, CHST1, GAREM1, ANKRD37, DUSP6,
PROC, KRTAP10-11, ERN1, SCYGR5, CCDC106, CTU2, C1QA, TBC1D3G, METAP2, REEP2, ZBTB2, CACUL1, RANBP9, NEXMIF, NCAM2, USF2, CHKA, MCC, DGKI, PGAP1, FRAT2, BCL11B, TMEM121B, KDM7A, THAP2,
MLLT3, DOK7, UBL3, SLC7A4, IRS4, YIPF2, STRC, MAP6, ANKRD44, ING3, SPPL2A, FGD1, DISP2, PTBP1, USP5, FBN1, PDZRN3, AURKAIP1, GPR152, SCT, ZBP1, CD163L1, CBFA2T3, GRIK4, OPLAH,
MAN1A2, PPM1H, GRSF1, ADAMTS2, HID1, SDCBP2, HOOK3, KRTAP1-4, MAFB, CENPX, CLIC4, GLG1, EEF1D, ANGPTL2, HHEX, DPEP3, B4GALT2, PDE5A, TMTC1, GALNT18, GAS6, SETD1B, TLL2, GTPBP6, CERS1,
BARHL2, ANXA8L1, HAGHL, REPS1, LRRC14B, ADGRG5, ASPH, NPTXR, RRAD, ADAMTS8, BRICD5, DRC11L, ARID3A, JAG2, BRD1, ATP2B4, IGFBP7, LRRC4, DPEP2, SPRTN, CCER2, EFR3B, CIROP, SPDYE10, NKAIN2,
MARCHF4, FAM78B, KSR2, SH3KBP1, NPPB, KRTAP2-3, REV3L, STRBP, CHRNA3, NOVA2, RFNG, PAQR9, TWIST1, RTN1, NPDC1, JRK, ANKRD17, TTBK2, HRCT1, CRYZ, HS3ST5, FXYD2, IQSEC2, SCGB1D1, PLXND1,
UBE2L3, CNIH3, MMP28, LRRC74B, PADI6, POLL, CPA6, CCN2, SCYGR4, PIP4K2A, NAALADL1, GSTT2, ABTB2, PHYHD1, DBH, SLC27A5, KRTAP13-2, OTOP1, JMJD8, KRTAP10-1, B4GAT1, NADK2, ANO9, CADPS, ZNF804B,
IL27RA, LRRC7, XKR4, ADAMTS17, LCE3A, ANKRD65, CSNK2A2, CHSY3, SCYGR7, GFRA4, MYO19, TCERG1L, GOLGA8M, ROCK1, PPAN-P2RY11, SLAMF9, DRD5, MNX1, PRICKLE1, PARP12, SEC16B, NBEA, ARHGAP9, PDCL, FAM25G,
MPC1L, DDX28, NANOS3, RORA, KMT2C, CPOX, METAP1, FOXD2, KCNMA1, SLC30A1, ADCY5, SCO2, OMP, CELF5, FGFBP3, TSPYL5, TIRAP, FAM110A, NUP43, PDIA2, SRPK3, TMEM132C, RPL32, KLHL2, FOXS1,
KIAA0319L, KRTAP2-2, KYAT1, SMIM44, KCNA3, PLBD1, SLC26A8, CD93, TMEM182, SLC67A2, CADM2, LRRC58, PINK1, CDKN2A, EXOC8, LRRC73, HGFAC, ENTREP2, KCNK9, MMP11, ALX4, EGR3, SP3, CBLN1, CELSR1,
NR0B1, SERINC4, SFPQ, FBP1, PRKACB, CCDC28B, LRRC23, HNRNPU, PTPN12, SPTLC2, IRS2, RBMS1, PDK3, FXR2, CXCL5, OLFM3, BHLHE23, MAD2L1BP, ZIC5, TTC9C, HNRNPUL2, KIAA1549, HCRT, QSOX1, PLAUR,
LTBP3, SLC24A4, TAF5L, HNRNPC, TSPY10, ZDHHC11B, TM7SF2, CENPS-CORT, ZZZ3, NTMT1, FHL2, TYW3, PITX3, TMEM117, TTF2, KCNG4, DMAP1, POU2AF1, WT1, PRKCB, LILRA6, F8A1, F8A2, SRMS, CHTF18,
PVALB, TALDO1, CFAP298, CFAP298-TCP10L, CNRIP1, KCNG2, SLC25A6, GPR39, CCDC89, RSAD2, TLR9, PAG1, CCDC154, VTA1, LIMS2, TRPV3, TBC1D3I, PHOSPHO1, GPR17, PLA2G15, TMEM132E, ATP2B1, THPO, NSMCE4A, EGFL7,
HNF1A, TOR4A, CD7, COLEC12, BTG1, APBA1, FCRLB, TUSC1, KLF13, MYG1, NANOS1, TBCC, TSPAN12, KRT33A, CRTAC1, TNFRSF21, ELOF1, TMEM52, CACNA2D4, IPMK, DNAAF3, SPOCK3, SMIM32, HES5, PMEPA1,
NKX3-2, ANGPT4, RPUSD1, SPDEF, TNFRSF18, CCL17, FIGLA, CAAP1, SLC7A11, PRDM6, CRELD1, ROGDI, LEMD2, PDZD2, LRRC8D, HNRNPD, CYRIB, JAG1, SOWAHB, NOVA1, COL4A1, EPPK1, AK1, SLC6A4, ITGA5,
SLC52A2, EIF4E1B, CDKN2AIP, UQCC3, APOB, KRTAP23-1, PIGF, EN1, UXS1, PCDH7, ZNF318, PHAF1, TMTC2, ZBTB18, XKR6, DNASE1L2, RNF113B, RGPD8, PPP2CA, TREML2, LAPTM5, INAFM2, SMTNL2, ASTN2, PLPP7,
NAPSA, FBXO33, MEGF10, SSX2IP, MOGAT1, NECTIN4, MATN3, FAM76A, NTN4, KRT14, UBE2Q1, PHF21A, SNX33, SFRP5, PDE4C, PRKCA, CALML5, KLRG2, ZNF692, SCPEP1, ANKMY1, TRHR, DCAF12L2, ARL11, CHCHD7,
BCAP31, ADAMTS5, NT5DC3, UNC119, RC3H1, CAMSAP2, INPP5E, TLE4, SERPINA1, IL15RA, CST4, FGF20, CEP104, DOCK11, TTC9B, ADAMTS18, CALR, ACAP2, FBXO44, C1QTNF2, CDH17, PAWR, SCFD2, CMTM2, ANAPC10,
PCOLCE, FAM90A1, CASP4, TGFBRAP1, KRTAP10-4, MBD1, SLCO3A1, TYSND1, ACVR1, UPP2, MPP3, TOR1AIP2, ARF3, NUFIP2, GPR179, GFY, PTH2, GSPT1, RBM39, UBE2QL1, ADARB2, NR1H2, GAB3, EPHA5, CLSTN1,
GTPBP2, SCARF2, TM9SF3, CTNND2, AFF2, NOL4L, EPB41L4B, BPGM, RHBDL1, ADRB1, STXBP2, LRRC75A, CHCHD10, APCDD1L, KRTAP19-2, TSC22D4, PRPH2, DHX58, LMNB2, BCL6, RPS6KA5, TNFRSF10C, SDC3, LRBA, TACSTD2,
GFRA3, C1QL3, HSPA4L, ADRA1D, TTLL11, MIPEP, CST5, EIF4G3, SAMD1, XYLT1, EGLN1, RPRM, RGPD6, H1-3, MAGED4, TESC, SAR1B, IL9R, POLK, ADM5, MRPL41, TACR3, OBSL1, GALK1, IFT70B,
RPUSD4, SIRAL1, OAT, TAF11L9, TAF11L10, TAF11L8, RGS8, SHD, ARHGAP45, IER3, CTRB1, ZCCHC24, CACNG5, MACROD1, ZBTB47, HSD3B7, CYB561D1, ANKRD36, PRR18, TAF10, RUBCN, GDNF, SEMA3D, DMD, ICMT,
FAM124B, SPINK9, MUSTN1, MPO, PSD3, PKD2L1, PTCRA, TJP2, CCDC169-SOHLH2, OR10T2, FAM135B, SLC22A17, DDHD1, CNBD2, MYOC, PXDN, CTDSP2, SSTR2, SNX19, GAL3ST1, TSPAN32, FKBP5, CCDC141, PTK7, JAKMIP3,
FFAR3, ACOT9, RBMY1D, SETD2, SETX, TRAP1, SRSF7, ITGB8, CYP26B1, SPNS1, SPG11, GAS1, STAT5A, ELL2, DDTL, ECE1, KRTAP10-3, CD79B, GLI4, PHGDH, PCDH10, ANKS6, ST8SIA2, SCYGR8, NPY1R,
USP4, ANKRD34B, SLC35D3, GNG14, ABHD14A, BTBD17, MAGEH1, KCNH3, CIMAP1D, NTNG2, FA2H, COLGALT2, OSBPL7, AKAP10, ARTN, CCDC88B, RCVRN, H2BC4, FTSJ3, BCAR1, KRT32, WDR97, FBXO5, TUBB4A, SOX15,
ZZEF1, RBM24, EPX, GSC2, VPS54, NCBP2AS2, PSME4, PRPS1L1, TMIGD2, TMEM51, STOML1, PML, RER1, RAP1GAP, GPRC5C, STK24, AK8, DENND5B, MAN2C1, ZMAT3, RGPD1, SLC22A6, MRGPRF, HIBCH, FAM111B,
NAPRT, RNF223, RAB33A, HSPD1, ENTHD1, VASH2, RGS9BP, CPT1A, APOL2, FUCA1, FIRRM, MCTP1, MFNG, NOA1, POLR2B, POU4F1, MPG, TUBA3E, ANKRD13C, CHAD, SFTPD, TNS1-AS1, NDST4, MRPL14, CACNA2D3,
LPCAT4, EBF1, TENT5A, JAKMIP2, LRP12, RTN4R, PDHX, RNF19B, ERC2, KRT81, IL1R1, MICALL2, MYO1E, FTHL17, PNLDC1, SLC1A6, PTPRG, TDRKH, SNCB, POMGNT1, HOXC12, LGMN, KCNA7, KRTAP13-3, LSM14A,
TRIM7, RNF170, MTCL3, ZNF316, RRP1B, PODXL2, SIGLEC8, EXOSC6, NR0B2, FEM1C, SEC14L2, SDF2L1, SPOCK2, PTPN5, WEE2, DENND11, CHRNG, NEK10, CLDN19, SLC38A8, PIKFYVE, PIK3R5, GRM5, NINJ1, MYMK,
SLC38A1, CLEC4D, WFIKKN1, IL7, ZCCHC12, OPCML, BOD1L1, PLAG1, ATP8B1, SLC29A3, YWHAG, MYH9, TMC6, WBP4, COG8, KRTAP11-1, TRIM25, DYRK1B, MICAL3, DDX24, IFI27L1, DGAT1, MMP17, EOMES, DLL1,
GREB1, PTPN1, MTNR1B, AQP3, CACNA1G, PRR35, WHRN, PYCR1, MX2, USP32, KLHL3, ACAN, MOGAT3, NOL7, RBFOX1, KRT6A, DLX1, SFRP2, KRTAP17-1, KMT2E, PAX1, CHURC1-FNTB, SH3BGRL, AKAP7, SEMA7A,
NAA20, SOX3, CDNF, ARMC5, SCYGR10, TRMT61A, AAR2, OLFM2, SMOX, HEG1, TMEM130, HES6, PDE10A, SAMTOR, TMEM255A, ZNHIT2, CGB1, FBXW4, PDCD2, BRF1, C1RL, WNT5A, EPHA1, NBPF20, NBPF10,
ENPP2, DLGAP3, MCF2L, LENG9, SLC2A4RG, BSN, MAPK9, TTLL8, TTC6, KRT6B, XKRX, VMO1, GNPDA1, ATP6V0C, DSCAM, VCP, DHFR, NUDT5, NHSL1, KLHDC9, SCRIB, ATP8A1, LTO1, MYCBP2, ANKHD1-EIF4EBP3,
PRM3, INHBA, TMEM238L, ABR, DOCK3, HERC3, H2BK1, PCDH8, LHB, SLC41A2, WNT10A, RNF138, CNTNAP5, ANAPC1, WDR27, IL17REL, CD247, H2AC19, SAMM50, KIF26B, HMX1, FGF18, KLHDC4, MRPL40, DTNBP1,
HIVEP3, CLSTN2, FNDC10, SLC35D4, SLC22A23, LOC102724428, MAP4K3, KCNC1, RYK, LRRC37A3, TXNDC11, MFHAS1, LGALS9C, TRA2B, LDHAL6A, IL20RA, MOGAT2, PYCARD, ZNF557, KIF5B, KRTAP5-3, FAM171A2, ANKHD1, CARM1, DNAI3,
REEP1, RSPO3, ZNF521, SUMF1, CARMIL3, ANKRD28, PTPRN2, ELMO1, TMEM158, RAB35, LONRF2, TMEM65, BARX1, NMU, USHBP1, SLC30A2, OGDHL, SGPP2, GCC2, AGAP5, MAP6D1, PPP1R1B, ZNHIT1, KLHL11, GALNT15,
KIF3C, B4GALT5, ZNF281, ACE, PGF, PLA2R1, NOD1, GPR12, SIGLEC11, WAC, MMP1, KCNK12, UBAC1, TIMCC, JAKMIP1, SCN4A, FZR1, PKN2, ADGRB2, CORO2B, FBXL14, TRMT10B, ADH1C, OSGIN1, JUN,
EPHB2, SVEP1, HS3ST3A1, MARS1, MKKS, SNAI3, C1QL4, MAP4K2, CHST9, TAOK2, CRYBG3, TRIM35, PTK2B, ANKRD16, TBC1D3K, TBC1D3E, TOGARAM2, PKN1, ZBTB7C, SYNJ1, MZB1, NAP1L2, FAM120B, RPL36AL, IMPDH1,
CYB5A, CALY, RAB7B, PABPN1L, USF1, LEFTY2, P2RX5, PAPLN, KRT80, IFT70A, LRFN4, SACS, NT5C2, ACTN3, ZDHHC24, ZDHHC14, SOHLH1, RAMP1, EIF4G2, VWF, ASMT, TCIRG1, RAB3IL1, CCNDBP1, KIFC3,
MYO7A, DMPK, PES1, STXBP5, FBXO42, SZRD1, CTRB2, FGF1, REEP5, SFTPA2, CENPVL2, LLGL1, PNO1, FAM20A, PPM1F, SYCE1, POMZP3, UBQLN3, HECTD3, TRPC4AP, KRT34, VIPR2, PIGM, TARS3, MAP7D1,
CCDC69, FAXC, ARL6IP4, PUDP, KCNAB1, MTM1, KBTBD7, DLL3, PTPN23, TEKT5, B4GALT7, RASL11B, SLC47A2, PCNX2, BBS9, SLA2, SNX4, OGG1, RAB18, TSTD1, KRT76, EPS8L3, GNGT2, EXOC3L1, CAVIN3,
RPL30, MINDY3, CPEB4, MAPK8IP3, KIF21A, TMDD1, NOL3, GEMIN6, EPHA6, SPON2, ARFRP1, ECSCR, SAPCD2, THSD8, CLIC3, NSUN5, TMEM131L, SELENON, CST11, TNIP1, ZBTB25, DENND3, OR6J1, RALGPS1, FARP1,
AMY1C, CHODL, ANKRD13A, SASH3, LIMK2, ARGLU1, AMER1, PTX4, ALOX12B, DGKZ, ZNF652, TMED7-TICAM2, RAB4A-AS1, CYB5D2, SMARCC1, GNPTG, DACT2, PRAP1, CAMK1D, CDRT15, CCT8L2, VPS28, FKTN, SFTPA1, FAM89B,
COL12A1, DDO, PIPOX, PRKCSH, CFAP107, COL20A1, SCGB1C2, OPALIN, SYDE2, FCAMR, CHRND, RRBP1, MPP2, NOL12, LY86, TPSG1, HS2ST1, PFN3, HMGN2, TAPBPL, PLA2G4F, LRRC3C, FOXP2, PRR23E, DMXL2,
FAM120C, SLC11A2, POU3F1, MRPS34, SERPINA9, PPP1R3C, MAB21L4, TOLLIP, ATP6V1G1, ZNF177, LRRN4CL, WDFY3, CHRNA2, SUCLA2, DHX29, MTREX, NAA25, DMTF1, SEL1L2, VILL, KCNJ5, TMEM81, MVP, POLR1A, NXPH4,
UCMA, CBX4, DRD1, CPZ, ALDOB, TMEM25, LIN9, KHK, CLTB, SLC25A4, MAGI2, B3GALT2, SYCP2, MUC2, NIPBL, USPL1, PGA4, ANK1, FCRL6, GPS1, PROSER1, NHLRC3, TTLL10, GCM2, LAMA2,
MIA3, KAT2B, USP9X, TKT, GUCY1A2, TXNDC16, SEPTIN11, GSK3B, TTC31, NES, ERLN, PRR15, CCDC27, RPL15, LHFPL5, ATPAF1, CIMIP2A, SAXO1, RRAGA, ZBTB20, TBKBP1, LRRC1, PDLIM4, ADGRA2, LNX1,
ZNF821, RNASE3, SFT2D3, ZNF219, ZNF319, EEF1A2, GTPBP4, WFIKKN2, SHARPIN, MED15, GPR139, RTL8A, COL11A2, NAT8, EXOC2, SIVA1, CLPTM1L, TNRC6A, CLEC1A, TONSL, ADA2, GLIS1, DDX51, NOC4L, HOXA11,
CDK20, CIAO3, SPC24, CSGALNACT1, ARHGAP35, THBD, SAA2, DNAJC3, GNAQ, PKP1, MAP3K5, TMA7B, GPX1, CCDC122, MPST, POF1B, MYZAP, EPC2, ANGPTL6, PARVB, IDH3G, SPSB3, KBTBD6, GSG1L, LRPAP1,
GUCA2B, APOBEC3B, NBPF11, B4GALNT4, CYP4F3, CLYBL, SEC14L3, FOXD1, SIAH3, CYP51A1, ASB16, IGF2, HYAL3, NAA80, TRIM62, AKR1B1, PCYOX1L, BRD4, HSPB2, OSBPL11, ADAM33, LRRC14, RECQL4, HLF, SPATA2,
PPP1R14B, NDUFA13, VEGFB, ITPR2, OTULIN, FBLN2, ZFTRAF1, STAU2, NDUFS2, TMEM238, SYT13, GINS1, AK5, SLC43A1, GABRD, ENO2, GOLPH3, VPS72, GOLM2, FRMD5, NKD2, CADPS2, STMP1, CDYL2, ANKRD50,
AKR1B10, ULK2, NUP210, CLDN1, CLDN16, SLC15A4, TET3, AGBL1, ACYP2, ZNF417, DLG5, TRAM1, PICK1, GABBR2, ESYT2, PADI2, ARHGAP30, CSNK1D, NKX2-3, PURG, WRN, NRIP2, KCNK7, AZIN2, LVRN,
PISD, MMAB, SYT14, EDDM3B, COL18A1, GOLT1A, GPR42, KRT6C, RTKN2, LMF2, KHDC4, MRPL30, NUTF2, TMEM14B, SHC2, SPRED1, CPHXL, CARD16, CCDC158, PPP1CC, HSPA14, MSANTD7, DFFA, CAMK2A, HRH3,
SMIM10L2B, SCUBE2, PTPRJ, SLC6A20, IFFO2, EMILIN3, ATP13A1, ABTB3, ADAMTS1, ZNF485, DONSON, LCE3B, PPFIA2, CHDH, SLC35D1, CEBPA, NPY4R2, PRDM8, NGF, ATP4B, NDUFAB1, FBF1, RHEBL1, SNX3, MAP3K9,
COL6A1, SUCLG1, COG5, DUS4L-BCAP29, GAS2L2, PBRM1, IGFBP5, PARM1, PANX2, TEX44, NBPF15, FAM47E-STBD1, PPP6C, PSG4, BCAT2, SCAMP3, SOX11, SNRPD2, USP51, BCLAF3, PAEP, ROPN1B, NGB, P3H3, ABCG5,
SETD4, LHX6, CD320, PPP1R17, RCAN2, GTF3C4, ZNF423, PDF, VAV3, GMPS, DEDD, TERT, RTL4, HCAR1, ITGB1BP1, CPSF3, FBXO2, NHERF1, RASSF10, ZNF598, NPW, TPM3, ISL2, PECR, ADCY4,
CEP170, CAMKK1, F2RL3, FAM50A, ADCY8, CERS6, ELOA2, ACTR2, ATG13, KRT85, MRPS25, CEP76, ABCD2, BDH1, AJM1, AK7, LRIF1, GZMB, ATP6V1C1, SBDS, PGAM2, BOLA2B, FNDC11, RELA, F7,
GAD2, TARBP1, LNP1, TOMM70, IKZF3, NBPF1, BRD9, TRIP13, HELT, NLRP5, HNRNPCL4, SKI, ABTB1, KLC4, DEFB104B, PM20D2, WASHC2A, MIER1, MEMO1, LPIN1, GRID1, SLC39A11, PHRF1, SSTR5, RHOD,
SESN1, CEP57L1, PIP5KL1, KCNB2, SSU72L1, SSU72L4, AGPAT2, IKBIP, CT47A1, GNAI1, DEPDC1B, GRM2, GADL1, KCNIP4, PDCD7, MMP16, SLTM, KCNQ3, FIGNL2, NPHS1, SERPINB8, RTBDN, TSC22D2, SLC2A13, SIGIRR,
FOXF1, MAGI3, AMFR, POTEA, PTPRS, AGRN, KARS1, ARF5, LYPD3, USP6NL, ANKS1B, IHH, DPY19L2, ADSS1, ANKRD13D, KRTAP5-10, TMEM80, PTTG1IP, CA9, BATF3, RHOT2, MAPRE2, CCKBR, RGS2, USP14,
CCDC83, RHOA, RIC8A, GOT2, HEATR6, NPR2, TNFAIP2, PHTF1, CHRNB1, AGPAT5, SPTBN1, SLC6A8, CHRFAM7A, CRYGA, NOP9, FAM161B, LGALS7B, KIF1B, RGPD3, ELOB, SLC25A23, FAM53B, USP33, CHRNA5, GPR27,
MICU2, ZXDA, CRYGC, HSPG2, ZNF704, FOXK1, ZBTB11, CAB39, KCTD12, TNFSF9, MTHFR, NUDT4B, FAM187A, PATZ1, NTRK3, SMIM29, RAPGEF5, PEX6, ANXA11, DHX33, NPIPA3, ACOT4, HARBI1, NCALD, CDK9,
GIPC1, TUG1, RND2, CAMTA2, SLC7A14, ABHD16B, BEX2, ADRA2A, IAH1, TEX261, CFAP99, GOLGA6L2, CT47B1, LARGE1, GPR137, TCF15, CYTL1, CHN1, SMAD9, INTS15, TGFB1, INPP5A, CDV3, HACD1, SHB,
AGPAT3, RABL6, CTDP1, BEND4, PRKAR2A, TEX9, SCN1B, DNAAF2, LRRC25, ZSWIM6, TMEM239, ACOT7, THAP8, NID2, CKAP2L, EMC7, PGBD4, NFAM1, ACVR1C, E2F6, TMEM267, TSSK6, PIP5K1B, PAQR7, PANK1,
PITX1, CHD6, WEE1, CCNK, GPC5, RAB23, SPATA12, PABPN1, SPATA4, CEP250, MBD4, SREBF1, IL1RAPL2, ZMYND10, POLR2J3, TELO2, ADCYAP1, PPP2R3B, KIF11, IDE, CILK1, ST20-MTHFS, NCS1, MCRIP2, SACK1F,
USP24, FOXQ1, DUSP28, IGDCC3, HACD2, IQCN, CCDC25, TMX4, SCAF1, SLC12A7, TM9SF1, ACBD7, LRTM2, CPNE9, PROM1, PPP1R2, STBD1, PYDC1, NAGK, ACTL9, CCDC187, PARVG, SERPINF1, PRXL2B, CPNE6,
ZNF101, AFTPH, PLPP5, FAM199X, LRIG2, PPY, P4HA1, LCE1A, VSTM1, TREM1, RNF186, SMC6, PEDS1, EDN3, SLF2, RIPK2, RSPO2, YPEL5, NPSR1, GABRA3, GADD45GIP1, POPDC1, ELANE, PVALEF, EIF4EBP3,
SBF1, GPR155, CLIP2, PAM16, BTNL9, PARL, KRT31, COLEC11, RNF144B, KLHL35, CCL21, MMP26, RIOX2, FOXJ2, HLA-DQB2, KCNE4, EPN3, APPL1, GNAL, EPOR, LOC107985101, ACER2, ONECUT2, TRAPPC3, CD164L2,
MBTD1, CERCAM, FAHD2A, HS6ST1, REPS2, CYP24A1, IL2RG, ADRB3, SLC25A34, PRDM11, SMIM13, SPACDR, VSIR, CARS1, PADI1, MMP9, SLC38A6, TRMT5, SLC4A3, ERO1B, PHF10, TLCD1, ISM1, CCDC88A, TNIP2,
VAMP1, SPTB, VSX1, AADAT, RP9, ZNF138, TMOD1, SLC26A6, KBTBD3, CUEDC1, TRIM10, SLFN12, PNPLA7, GSTT2B, PHETA1, MORC4, SERPINE2, GPR20, SPTBN5, SULT2B1, RNF216, CNOT6, CHPF, ANHX, IL2RB,
RNF14, CCDC85A, POMK, RNF225, NANOS2, ACKR4, KRTAP19-7, IFNL3, SMOC1, FAM107A, STXBP6, IRF2BP1, GNG3, GAB2, KRT75, ZNF205, KIF20B, CD96, HERC5, IL22, NPPA, PCBD2, KATNB1, ANKRD18B, ADAD2,
PROM2, CDH12, CEP295NL, RSPO1, KRTAP4-9, PTK6, TUBGCP6, KRT15, CHRAC1, CKM, OR52K1, IP6K2, CCDC9B, TUBAL3, NPPC, B3GAT2, B3GNT4, ITGB1BP2, PTGDR2, IGLL1, KCNS2, DDX19B, AARS1, ARSG, LHX2,
PERM1, PANX3, MBL2, TSPOAP1, GABRR1, SMTN, GAN, PIRT, AKAP5, POLN, HAUS3, ABCA2, CCT5, ATPSCKMT, TSR3, SEZ6, ITM2C, SRRD, HPS4, CKAP2, TLR10, ITIH3, RNASEH1, HSPA12A, CYP26A1,
MYH3, FRMD3, TMEM221, CAND1, AMPD3, MCHR1, EOGT, RNF34, AGXT, ADAR, TMEM256, SLFN5, TMEM101, SND1, ITGA8, PRLH, SELENBP1, NUP50, COX6C, CLDND2, PTPN3, PALM2AKAP2, CXCL17, KALRN, CORO6,
KIAA0040, SHC3, MYO18A, TNFRSF14, PARP1, UGP2, NPY2R, HSF4, UGT1A5, USP2, TNNI3, CYSRT1, PIGW, ZNF70, TAS1R1, SLC25A18, RWDD1, TAC4, CTNS, DLL4, ABHD14B, LOXL3, KCNK16, WIPF2, IRF5,
PSMC3IP, TESPA1, RBL1, STUB1, SLC22A2, KCNK5, VAX2, SCARA5, MRI1, SOX9, ITGA11, KAT2A, PRKCH, ABLIM2, RASGEF1A, SYNRG, SRRM1, EFHD2, SYT8, HSFX1, SLC52A3, PCSK6, AKR7A3, A3GALT2, MGAT5B,
LPIN2, XPO7, CEND1, ETNK2, SPHK1, LRRC32, ZHX1, PROKR1, TRARG1, FAM180B, SLC49A4, SPATA17, LILRB5, SH3BP1, ADO, GNAZ, DPEP1, NUDT15, ZNF467, LMBR1, RNASEH2A, ACP5, NLRP2B, ADRA1A, ACY1,
RAP1GDS1, RICTOR, TH, PKDREJ, MDFI, TPM2, MAD2L1, HMBS, PHLDA3, IRGM, AMY1A, GPCPD1, PELI3, GGT5, TRIM32, FBLIM1, DSC3, WDFY4, CRACDL, KRTAP13-4, IL17RB, KIF1A, CDK5R2, KCNS3, GJB4,
CPA4, VIL1, OCSTAMP, SYNJ2, CCDC60, CPLX3, TRIL, DPP6, SELENOS, SHMT1, CCDC142, DUSP3, TTLL2, GPR88, ITGB7, KRT83, OTUD7A, OR6B3, RASSF2, PUF60, TMEM205, DUSP12, DMKN, PPP2R5E, NCAPD3,
F13A1, CDCA7, SPDYC, KCNMB3, CHIC2, DOCK10, SEL1L3, ANKRD63, SCGB3A1, DNMT1, S1PR2, VTN, ADCY6, BCAR3, GLT8D1, BHMT2, UTP18, TMEM243, RGS17, TMEM203, NDOR1, SSTR4, PRR22, NPIPB6, TUBA3C,
BARD1, TMEM278, CRKL, BLTP3A, CALML6, KLHL36, KLRD1, KCNK18, UCP2, ATP13A3, CENPM, SMIM45, MIS18A, LGALS1, DND1, SIL1, RAB20, DMRT1, MIDEAS, LNX2, TMEM40, VASH1, CES5A, SUDS3, PARP9,
ANKRD20A1, DGCR6L, CRY2, ACOX1, TEN1, ERP27, CDH23, CYP4A22, ASB9, ARPC5L, RPL35, TLK1, WDR12, MXD3, CXCL16, RSPH3, DMTN, ZAP70, UBALD2, FLT1, FRMPD3, HTRA2, PTPN7, AMDHD1, ITSN2,
RSL1D1, STK4, PMS1, ORMDL1, PRPF6, TMEM151A, SPTY2D1, PODN, TACR2, CUL2, RILPL2, KRT38, ATP10D, DERL3, TMEM163, GPR119, TGFBR2, SPATA20, SLC12A2, SEMA5A, ADGRA3, FGFR1, PLEKHG5, LDOC1, ITLN2,
CD1D, PGA5, GOLM1, PCDHA4, ABCF1, SENP5, DOCK7, PSAPL1, BCAM, QTMAN, NME3, PGGHG, ZIM2, PEG3, ZNF503, MORN1, DAZ3, DAZ1, KIAA0408, TSSK2, SERPINB1, NOL10, CPT1B, H1-6, OVCA2,
MAP2K5, RASSF3, SORT1, PDSS2, FAT1, SPIN3, KRT24, ARL6IP5, MADCAM1, AIF1, COL4A3, ZIC1, NCBP2, KANSL1, EMP1, AKR7A2, DEFB123, KRT17, GNB1, HTR3A, BPNT1, ZNF565, RBMY1J, RBMY1B, ATE1,
SKA1, FUCA2, PCP4L1, RTL8B, LMTK1, TIFA, NEURL2, FCHO2, GREB1L, ACYP1, MED4, SPACA9, TBC1D3L, CD48, PCF11, CYBA, AQP2, TMCO5A, SLC12A6, CD80, CCDC33, FLNA, PTGES3L-AARSD1, PTGES3L, RUNDC1,
TMCC3, PIM3, THRSP, ZNF697, IPO13, PI15, KRI1, COMMD7, RNF103-CHMP3, RNF144A, PTPN21, BICD2, PPP1R12B, TBC1D7, HES4, KANK2, NLRC5, RAB40B, SAP25, CHAF1A, SF3A3, BGLAP, MRPL23, KCNH1, CPT2,
TFRC, CCBE1, FOXA1, TMEM245, GCLM, SH3RF1, HMGN5, SLC26A5, ARMC8, HAUS2, LRRC57, CLSPN, AKR7L, TTLL7, XPNPEP2, RINL, NDUFB7, LZTS1, LCE6A, APOBR, OTUD1, PDS5A, DNAJC4, SMIM14, SH3RF3,
DEXI, ADPRHL1, HCN1, LCE3E, TEX28, MXI1, TKTL1, TRIM67, CCDC144A, CDC42BPG, ANKRD52, NTAN1, DEFB135, GPR180, LINGO2, TNFRSF10A, SLC1A2, MSANTD2, SLC18A3, SNAPC4, CPA1, RXRG, SEPTIN1, XPO5, PTGES2,
PCGF2, SECISBP2L, MCL1, TRIB2, MPV17L, ZNF750, MFSD6L, ANKRD12, ANKRD13B, COL6A2, TMEM179B, MBD5, SEMA5B, ANOS1, DNAH7, TMEM86B, AKIRIN2, OGFOD3, HEXD, PPP1R3D, PLEKHG4B, ASPNAT, TSPYL1, FCRL3, MICAL1,
RNF182, DDX41, DNAJB2, DCANP1, LYPD2, MYBPH, ARHGAP22, GMPPB, SPO11, RCCD1, METTL4, NDC80, RBM45, FAM240A, STARD8, RCN1, RPS29, LRR1, PFKFB1, FCRL5, CD37, HMGCS2, GGT1, CNBP, AKAP8,
RBSN, CNTN3, EGR2, EHD2, LRRC10B, HIRA, ZC3H12B, ZC4H2, GPRIN1, CHMP4C, PASD1, ADGRG4, RHOXF2B, TAPT1, PDCD5, VWA7, PCARE, KIAA1549L, NXNL1, GTF2H5, SERAC1, EPS15L1, ICA1, PALD1, GOLGA8J,
PEX14, ZNF621, AIRE, CEP350, MAFK, MT1HL1, ATP2A3, PNOC, MIGA1, MDGA1, PARP15, FCHSD2, CFAP73, AQP12A, IFNGR2, MAN2A1, SAMD5, PRTG, CACNA2D2, TINF2, RPF1, TAB3, TNFRSF10B, DCLK3, NAA30,
ATP5PD, COA8, TMED3, GMCL2, VAV2, HOXA4, GRIN3A, TMEM134, NLGN2, KCNK3, EFEMP2, SPIN2B, PIK3R1, CPVL, CALN1, FOSL1, PSIP1, RALA, ZC3H12C, GOLGB1, LIMD2, NAIF1, SLC25A25, PRSS21, DACT3,
ACADL, ZNF23, SACK1E, TRIM37, CEP120, HAPLN3, TMEM184A, LONRF1, C2CD2, IRF2-DT, PLA2G6, RHOBTB1, WDR38, NCDN, FAM217B, ZNF277, RFK, C1QTNF5, ANGPTL8, KRT16, FLOT2, ESRP1, ZNF703, TACC3, MRPL20
